Organism: Homo sapiens
Source: miEAA, GO Annotations indirect mature

microRNAs (1):
hsa-miR-335-5p

microRNA set: subcortical maternal complex (GO:0106333)
